Organism: Candida albicans SC5314
Source: Gene Ontology annotations
Aspect: biological process
Evidence codes: IBA biological aspect of ancestor; IEA electronic annotation

Genes annotated directly (2):
- SKP1 (SCF ubiquitin ligase subunit): acts upstream of or within, IEA
- TOP2 (DNA topoisomerase 2): acts upstream of or within, IEA | involved in, IBA

Genes annotated directly: involved in, IBA (5):
CAALFM_C112840WA, CAALFM_C600540WA, CAALFM_C600770CA, CAALFM_CR10180WA, RAD1

GO term: resolution of meiotic recombination intermediates
The cleavage and rejoining of intermediates, such as Holliday junctions, formed during meiotic recombination to produce two intact molecules in which genetic material has been exchanged.
Identifier: GO:0000712
Parent terms: is a meiosis I cell cycle process; part of reciprocal meiotic recombination
